positive regulation of hematopoietic progenitor cell differentiation
Bos taurus, Gene Ontology annotations

Any process that activates or increases the frequency, rate or extent of hematopoietic progenitor cell differentiation.

Identifier: GO:1901534
Synonyms: activation of haematopoietic progenitor cell differentiation; activation of haemopoietic progenitor cell differentiation; positive regulation of haematopoietic progenitor cell differentiation; positive regulation of haemopoietic progenitor cell differentiation; positive regulation of hemopoietic progenitor cell differentiation; up regulation of haematopoietic progenitor cell differentiation
Parent terms: is a positive regulation of cell differentiation; is a regulation of hematopoietic progenitor cell differentiation
Regulates: positively regulates hematopoietic progenitor cell differentiation
Child terms with annotated genes: positive regulation of hematopoietic stem cell differentiation (1); positive regulation of lymphoid progenitor cell differentiation (3)
Aspect: biological process
Evidence codes: IEA electronic annotation; ISS sequence or structural similarity

Genes annotated directly (2):
- FOXC1 (forkhead box C1): involved in, IEA
- DHX36 (DEAH-box helicase 36): involved in, ISS; IEA

Further genes annotated to more specific terms (3):
- ZNHIT1 (zinc finger HIT-type containing 1)
- ZBTB1 (zinc finger and BTB domain containing 1)
- NUDT21 (nudix hydrolase 21)
